increased circulating corticosterone level
Mus musculus (genes given as human orthologs), Harmonizome dataset MPO Gene-Phenotype Associations

greater than the normal amount of an adrenocortical steroid that induces glycogen deposition and regulates sodium conservation and potassium secretion (Mammalian Phenotype Ontology, MP_0001745)

Link: http://www.informatics.jax.org/searches/Phat.cgi?id=MP:0001745
Set type: phenotype
Association: gene-phenotype associations from phenotyping studies of knockout mice
Measurement: association by various assays depending on phenotype

Genes (42):
ADCYAP1, AGTR2, APOE, ATP1A1, CEBPB, CNR1, CRH, CYP11B1, DBH, DHCR7, DLG4, DRD2, GHR, GRID2, GTF2IRD1, LEP, LEPR, MCHR1, MEN1, NPY1R, NPY2R, NPY5R, NR3C1, PCMT1, PDYN,
PITPNA, PLA2G10, PLAT, POMC, PRLHR, PROP1, RAI1, SCG5, SST, TGFB1, TRAF3, UCN, UCN2, VGF, WFS1, WHRN, ZEB1
